# methyltransferase activity

Organism: Homo sapiens
Source: miEAA, miRPathDB GO Molecular function mature

microRNAs (3):
- hsa-miR-29c-5p
- hsa-miR-369-5p
- hsa-miR-484
